# Stem cell, Liver, Liver Cancer

Organism: Homo sapiens
Source: CellMarker 2.0
Tissue: Liver
Condition: Liver Cancer

Marker genes (5):
- CD44 (CD44 molecule (IN blood group)): review (PMID 32849491)
- THY1 (Thy-1 cell surface antigen): reported as CD90; review (PMID 32849491)
- EPCAM (epithelial cell adhesion molecule): review (PMID 32849491)
- CD24 (CD24 molecule): review (PMID 32849491)
- PROM1 (prominin 1): reported as CD133; review (PMID 32849491)

Cell Ontology: CL:0000034
Papers: Cancer Stem Cells-Origins and Biomarkers: Perspectives for Targeted Personalized Therapies. Frontiers in immunology 2020 (PMID 32849491)
